3-beta-hydroxy-Delta5-steroid dehydrogenase (NAD+) activity
Candida tropicalis MYA-3404, Gene Ontology annotations

Catalysis of the reaction: a 3-beta-hydroxy-Delta(5)-steroid + NAD+ = a 3-oxo-Delta(5)-steroid + NADH + H+. Also acts on on 3-beta-hydroxypregn-5-en-20-one to form progesterone.

Identifier: GO:0003854
Synonyms: 3-beta-hydroxy-D5-steroid dehydrogenase activity
Parent terms: is a steroid dehydrogenase activity, acting on the CH-OH group of donors, NAD or NADP as acceptor
Aspect: molecular function
Evidence codes: IEA electronic annotation

Genes annotated directly (1):
- ERG26 (sterol-4-alpha-carboxylate 3-dehydrogenase (decarboxylating)): enables, IEA
